Transcription factor: ZNF490 (zinc finger protein 490)
Species: Homo sapiens
Database: ChEA3 tissue library, colon
Content: genes co-expressed with the factor in samples of this tissue

Co-expressed genes (300):
ZBTB8A XPNPEP3 ZNF347 ZNF665 CA5A LRRC57 ZNF426 ZNF766 RPS6KA5 TAF8 ZNF383 ZNF556 ZNF70 GRAMD4P3 ZNF793 MAB21L3 HELB ZNF850 WDR31 KCNJ6 ATXN3 ZNF283 TRIM72 ZNF66 CFAP97D1
ZNF506 RP11-307A17.2 ASTN2 WDPCP GABPB2 TMEM212 ZBTB8B SLC35E3 RP11-536C10.3 ZNF554 TSPAN10 TMEM192 YIPF4 ADAMTSL3 C15orf40 GEMIN6 ZNF431 IRGQ TMEM45A AC110926.4 CTC-539A10.7 ZNF8 C5AR2 AC111200.2 SVOP
KIAA1328 AGO3 ZNF765 MYLK3 NKAP TRIM73 CTD-2521M24.4 ZNF726 DNAAF1 RP11-586D19.1 HAP1 DNAL1 P2RX5-TAX1BP3 ARL10 CRX ZNF26 LRCH3 NEDD4 SFT2D2 FAM221A CNKSR3 CDHR4 IGHVII-30-43 RP11-570L14.1 AC073065.3
XKR4 ZNF382 NME7 NPFFR1 AF111168.1 CA5B SLC27A5 SAG KPNA5 METTL21A STAC2 RP4-701O16.5 MTO1 DNTTIP2 RNF115 CFAP54 FUT8 SEPTIN7P2 MLANA RP11-124D2.7 RP11-10O17.1 FRRS1L TMEM116 PCDH11Y RILPL2
SHISA9 RP11-153I24.5 ZBTB25 GOLGA6L22 RP11-566K19.12 RP11-47I22.4 SBF2 ZNF674 SCAND2P CEACAM22P SLC26A8 CYP3A43 ASB3 ZNF527 USP33 ZNF791 CFAP74 FTO PGBD4 WTIP DENND2C FLG2 ZNF891 ZNF583 ODF2L
KIAA2012 CYSLTR1 AL354828.1 MORC4 FAM228B ABCA13 C4orf36 RP11-331G2.6 ZNF445 AS3MT C12orf76 CCDC122 HNRNPA1P40 SLC60A2 ZNF788P ATP9B ZNF843 TMEM182 ANKRD62 ICA1L C2orf81 MPV17L ZNF713 FAM153CP ZNF585B
SLC36A2 SSTR2 MAS1 HTN3 SCAI GTF2IRD2 USP49 AC005176.2 KYNU HMGB1P39 RNFT2 PRXL2C KCNB1 CCDC90B LYRM4 HNRNPA1P54 AL136097.1 CCDC125 ZNF844 AC109486.1 HOGA1 E2F3P2 ACBD7 RP11-208P4.1 FAM241A
ATP6V0A2 ZNF101 NRDE2 AC156455.2 FBXL20 CTC-281F24.3 TERB1 AP1M1 ZNF670-ZNF695 PCDHGA6 MROH7 ORC4 SCD5 HYPK AC017081.1 AC017081.3 SKINT1L ZNF7 KCNG4 PGM5P2 LYRM7 HERC2P8 ZNF557 INTU CYP4F8
HERC2P5 FRK PCSK5 USP8 TTC7B AC008565.1 NANOG RPS6P20 FEM1A ZNF562 OLA1P3 ZNF90 TRAPPC2 FSIP2 ZNF430 GFOD2 DLEU1 CTRC BORCS8 SLC4A5 C2orf92 EYS CCDC150 RPAP2 ABRAXAS1
ZNF543 TMEM120B FBXL18 LDHBP1 ZNF714 TCF23 IAPP RILPL1 RP11-624J6.2 RP11-169L17.3 RP11-77H9.1 TYW5 ZSCAN30 LRIG2 HTN1 C8orf34 CFAP92 FAM227A STK33 SOD2 PDE12 PKD1L2 MIPOL1 ANKLE2 CSPG4P12
RIMS2 ZNF19 GOLGA8R GALR1 AC019109.1 FBXW10 REXO1L1P DMC1 ZNF677 CATSPER2 LIN28A AC004813.1 ARIH2OS RPP14 MTRFR LA16C-431H6.6 TRUB2 KIF6 SMAD2 AC025335.1 QTMAN SYT5 ELMOD1 MYT1L CYP1A2
PACRGL SPMIP5 LRRC37A9P VPS53 KIR3DX1 RAD51D CATSPERG AL023806.1 CHST12 RP11-231P20.2 TRIM41 CLN5 RNF222 PCDHA9 RP11-15G8.1 MORN3 HEMK1 GPR157 MIR9-1HG ZNF774 TPTE2P2 SLC4A8 GPR82 CA14 RIPPLY3
